# regulation of antimicrobial peptide production (GO:0002784)

Organism: Drosophila melanogaster
Source: FlyEnrichr library GO Biological Process 2018
Set type: genes annotated to a Gene Ontology biological process

Genes (17):
- smog (smog)
- spz (spatzle)
- Gprk2 (G protein-coupled receptor kinase 2)
- DMAP1 (DNA methyltransferase 1 associated protein 1)
- senju (senju)
- Vps15 (Vacuolar protein sorting 15)
- pnr (pannier)
- Spn42Dd (Serpin 42Dd)
- ush (u-shaped)
- Usp2 (Ubiquitin specific protease 2)
- Spt6 (Spt6)
- ac (achaete)
- CG4325 (uncharacterized protein)
- MED25 (Mediator complex subunit 25)
- Ptip (PAX transcription activation domain interacting protein)
- puf (puffyeye)
- wisp (wispy)
